Gene set: Large Intestine-gut Endothelial Cell
Species: Homo sapiens
Database: Enrichr library Tabula Sapiens
Set type: marker genes of a cell type
Resource: https://tabula-sapiens-portal.ds.czbiohub.org/

Genes (100):
ACKR1, B2M, CCL2, CCL21, CLDN5, CLU, DDX5, EEF1A1, EIF1, EMP1, FABP5, FAU, FOS, FOSB, FTH1, FTL, GADD45B, GSN, H3-3B, HLA-A, HLA-E, HSP90AA1, HSP90AB1, IFI27, IFITM3,
ITM2B, JUN, JUND, KLF2, MGP, MT-ATP6, MT-CO1, MT-CO2, MT-CO3, MT-CYB, MT-ND1, MT-ND2, MT-ND3, MT-ND4, MT2A, NFKBIA, PLVAP, PTMA, RPL11, RPL12, RPL13A, RPL18, RPL18A, RPL19, RPL21,
RPL28, RPL29, RPL3, RPL30, RPL32, RPL34, RPL35A, RPL36, RPL37, RPL37A, RPL39, RPL41, RPL7A, RPL8, RPL9, RPLP1, RPLP2, RPS13, RPS14, RPS15, RPS15A, RPS16, RPS18, RPS19, RPS2,
RPS21, RPS23, RPS24, RPS27, RPS27A, RPS28, RPS29, RPS3, RPS3A, RPS4X, RPS6, RPS7, RPS8, RPS9, S100A6, SOCS3, SPARCL1, THBD, TM4SF1, TMSB10, TMSB4X, TPT1, TXNIP, VIM, ZFP36
